# pheromone response MAPK cascade

Organism: Nakaseomyces glabratus CBS 138
Source: Gene Ontology annotations
Aspect: biological process
Evidence codes: IEA electronic annotation

A MAPK cascade containing at least the Fus3 MAP kinase. It starts with the activation of Ste20, a MAP4K, which activates Ste11, a MAP3K, which in turn activate Ste7, a MAP2K, which activates Fus3. The kinases in each tier phosphorylate and activate the kinases in the downstream tier. This MAPK cascade is triggered by a pheromone activating its G protein-coupled receptor, and results in cellular responses that lead to conjugation with cellular fusion.

Genes annotated directly (3):
- RAS1 (Ras family GTPase RAS1): acts upstream of or within, IEA
- MFA2 (mating pheromone a): acts upstream of or within, IEA
- FUS3 (mitogen-activated serine/threonine-protein kinase FUS3): acts upstream of or within, IEA

Identifier: GO:0071507
Synonyms: conjugation with cellular fusion, MAPKKK cascade; MAPK cascade involved in conjugation with cellular fusion; MAPKKK cascade involved in conjugation with cellular fusion
Parent terms: is a MAPK cascade; part of conjugation with cellular fusion
